Relations of Homo sapiens ZBTB49 in curated interaction databases, through Pathway Commons

ZBTB49 interacts with ATP1A3 (IntAct) [PMID 32814053]; CEP70 (IntAct/BioGRID) [PMID 25416956, 29892012, 31515488]; CIB1 (IntAct/BioGRID) [PMID 32296183]; DDX39A (BioGRID) [PMID 32393512]; ELOB (BioGRID) [PMID 31253590]; EP300 (BioGRID) [PMID 25245946]; EZH2 (BioGRID) [PMID 30779601]; FBXL17 (IntAct) [PMID 30190310]; GOPC (IntAct/BioGRID) [PMID 25416956, 29892012, 31515488, 32296183]; HINFP (BioGRID) [PMID 25245946]; HSP90AA1 (BioGRID) [PMID 22939624]; HSP90AB1 (IntAct) [PMID 22939624]; KAT5 (BioGRID) [PMID 25245946]; OTUD4 (BioGRID) [PMID 33961781]; PECAM1 (IntAct) [PMID 32814053]; PICK1 (IntAct/BioGRID) [PMID 32296183]; POT1 (BioGRID) [PMID 21988832]; PRKN (BioGRID) [PMID 35256949]; PSD2 (BioGRID) [PMID 33961781]; TP53 (BioGRID) [PMID 28757384]; TRAF2 (IntAct/BioGRID) [PMID 25416956, 32296183]; TRAF3 (IntAct/BioGRID) [PMID 32296183]; UTP25 (BioGRID) [PMID 33961781]; VAC14 (IntAct/BioGRID) [PMID 32296183]; VHL (IntAct) [PMID 32814053].
ZBTB49 interacts with WDR83 (BioGRID) [PMID 33961781]; ZBTB17 (BioGRID) [PMID 25245946]; ZBTB2 (IntAct/BioGRID) [PMID 32296183]; ZBTB8A (IntAct/BioGRID) [PMID 25416956, 32296183].